Organism: Homo sapiens
Source: ChEA3 tissue library, muscle
Content: genes co-expressed with the factor in samples of this tissue

Co-expressed genes (300):
CRBN, IMMP2L, OSGEPL1, GTPBP8, TRMT13, UTP11, NDUFAF7, APOOL, DNAJC19, RNF13, ZNF181, MED7, OARD1, ARL14EP, GIN1, MRPS17, MRPS10, EMC2, RWDD1, NIT2, MCEE, NKIRAS1, CEP63, NDUFAF4, IMMP1L,
UFSP2, LYPLAL1, PPP6C, HELQ, DNAAF10, CISD1, PIGP, HUS1, WBP4, ELP4, BRCC3, PDIK1L, MRPL50, NDUFS4, RRP15, MIA2, ABRAXAS2, CWF19L2, FAM204A, COA5, TATDN3, MNAT1, UQCRB, ETFBKMT, LYRM2,
CDKL3, DNAJC28, MRPS18C, ZNF706, MTERF4, PPID, LIPT1, MRPL40, RBM48, SLC25A26, DNAJC24, OMA1, CDADC1, THUMPD2, EMC3, MRPL33, BKGD, EBAG9, MTRES1, ZNF33A, CBR4, ZNF271P, TMEM126A, MRPL1, KBTBD3,
COPS4, HIBCH, COX17, SAR1B, LRRC28, MRPL57, NDUFA12, GTF2H5, MTCP1, DHRS7B, VPS29, TCAIM, KGD4, KRR1, LAMTOR3, CNOT4, FBXO3, CHURC1, ZCRB1, NDUFB6, THAP5, LSM5, FAM185A, SPOP, NDUFA5,
NDUFC1, ZNG1B, TPRKB, CRIPT, PCMTD1, RBM41, CCDC126, MRPL19, TSNAX, LSM3, MTIF3, HIKESHI, TTC1, SELENOK, GCFC2, TXNL1, SLIRP, NDUFAF6, MRPS33, CNBP, MTRF1, CEP20, KLHDC1, PTER, TMEM242,
DPP8, MYNN, TFB1M, NUDT13, MRPL20, ZNF565, CAMTA1, ZCWPW2, ANAPC16, TIMM21, MED21, RNFT1, DCUN1D1, PLAAT3, EXOC6, METTL5, LDAF1, SMIM8, HSF2, CCDC43, ENY2, KCNJ2, STX17, CGRRF1, CCDC25,
THOC7, SNRNP27, TOMM7, MRPL48, QRSL1, PSMA3, FMC1, RCHY1, CUL5, PPM1A, COPS5, KLHL27, NT5C3A, SIRAL1, NR1D2, RCOR3, PEX2, RMDN1, PSMC2, C1D, ZNF25, LIAS, AK6, CCDC91, PPP2R3A,
COX6C, APPL1, SOS2, COX16, SETD6, NDUFB5, RWDD3, ASF1A, FASTKD2, TTF1, TATDN1, THAP1, CNST, RP11-8L18.2, ANAPC10, MRPL39, AMZ2P1, KRIT1, TDRD3, RP11-80H18.3, ZCCHC10, RNF34, PTS, MRPL22, SRFBP1,
PYGO1, RP11-2J18.1, MRPL21, UBE2V2, CEBPZOS, CYSTM1, NDUFA7, DPH6, TIMM8B, ETFRF1, CLK4, COQ7, RP11-345K20.2, SYNJ2BP, METTL25, PPP1R3A, TRMO, NDUFB3, UCHL5, CDKAL1, KPNA4, TRMT10C, ZNF790, USP15, COA8,
CCSER2, C8orf44, CPEB3, DDX59, RNLS, ZBTB44, DDX46, TMLHE, HBS1L, FYTTD1, PCBD2, TMEM14B, MICOS10, LACTB2, ZNF577, CRYZL1, COA3, IGIP, ACAT1, SLC49A4, PLGRKT, ITGAE, STAU2, RNF146, CAPZA2,
SDHAF2, CTC-209L16.1, MRPL44, VWA8, COMMD10, CTC-398G3.2, MRPL35, MAPDA, NTPCR, RAD1, MTNAP1, MPP7, RPL21P44, PSMC6, COX14, LYRM7, OSER1, SESN1, ASB14, NDUFB4, MRPS35, MRPS30, BOLL, MTMR10, COMMD3,
C9orf78, TAPT1, MRPL45, KLHL31, ZFP3, DNAJC15, SDHAF4, FXN, GLRX2, ZYG11B, SDHAF3, SNRNP35, PRKAA2, SDHD, PDCL3, OXR1, ARMC8, KLHL28, RP11-1042B17.1, ACOT13, COPS3, PHTF2, ATP5PF, SEM1, ZC3H8

Transcription factor: XPA (XPA, DNA damage recognition and repair factor)
